IKBKE
Homo sapiens, Harmonizome dataset PhosphoSitePlus Substrates of Kinases

inhibitor of kappa light polypeptide gene enhancer in B-cells, kinase epsilon. IKBKE is a noncanonical I-kappa-B (see MIM 164008) kinase (IKK) that is essential for regulating antiviral signaling pathways. IKBKE has also been identified as a breast cancer (MIM 114480) oncogene and is amplified and overexpressed in over 30% of breast carcinomas and breast cancer cell lines (Hutti et al., 2009 [PubMed 19481526]).[supplied by OMIM, Oct 2009] (NCBI Entrez Gene Database, 9641)

Link: http://www.ncbi.nlm.nih.gov/gene/9641
Set type: kinase
Association: substrate-kinase associations from low-throughput or high-throughput phosphoproteomics data
Measurement: association by data aggregation

Genes (17):
- AKT1 (AKT serine/threonine kinase 1)
- CDK2AP1 (cyclin dependent kinase 2 associated protein 1)
- CYLD (CYLD lysine 63 deubiquitinase)
- DDX3X (DEAD-box helicase 3 X-linked)
- ESR1 (estrogen receptor 1)
- FOXO3 (forkhead box O3)
- GSK3A (glycogen synthase kinase 3 alpha)
- IKBKE (inhibitor of nuclear factor kappa B kinase subunit epsilon)
- IRF1 (interferon regulatory factor 1)
- IRF3 (interferon regulatory factor 3)
- IRF7 (interferon regulatory factor 7)
- NFKBIA (NFKB inhibitor alpha)
- PELI1 (pellino E3 ubiquitin protein ligase 1)
- RELA (RELA proto-oncogene, NF-kB subunit)
- STAT1 (signal transducer and activator of transcription 1)
- TRAF3IP2 (TRAF3 interacting protein 2)
- XIAP (X-linked inhibitor of apoptosis)
